Organism: Homo sapiens
Source: ScType database
Tissue: Lung

Expressed markers (7):
- SLC12A2 (solute carrier family 12 member 2)
- KCNMA1 (potassium calcium-activated channel subfamily M alpha 1)
- CLCNKB (chloride voltage-gated channel Kb)
- SCGB1A1 (secretoglobin family 1A member 1)
- CFTR (CF transmembrane conductance regulator)
- TFCP2L1 (transcription factor CP2 like 1)
- FOXI1 (forkhead box I1)

Cell type: Ionocytes, Lung
